Organism: Homo sapiens
Source: Harmonizome dataset DGIdb Drug Targets 2026
Set type: drug
Association: protein-drug associations by data aggregation and curation
Measurement: association by data aggregation

Genes (9):
- NEK3 (NIMA related kinase 3)
- STK31 (serine/threonine kinase 31)
- WNK2 (WNK lysine deficient protein kinase 2)
- NEK11 (NIMA related kinase 11)
- NLK (nemo like kinase)
- SRPK3 (SRSF protein kinase 3)
- MUSK (muscle associated receptor tyrosine kinase)
- CHEK1 (checkpoint kinase 1)
- FLT1 (fms related receptor tyrosine kinase 1)

Gene set: COMPOUND 25 [PMID: 17935989]
Link: https://dgidb.org/results?searchType=drug&searchTerms=COMPOUND 25 [PMID: 17935989]
